Disease: amyotrophic lateral sclerosis type 22
Species: Danio rerio
Database: Alliance of Genome Resources disease annotations
Description: An amyotrophic lateral sclerosis that has material basis in mutation in the TUBA4A gene on chromosome 2q35.
Identifier: DOID:0060355
Synonyms: ALS 22; ALS22; amyotrohpic lateral sclerosis 22 with or without frontotemporal dementia; amyotrophic lateral sclerosis 22; amyotrophic lateral sclerosis 22 with frontotemporal dementia; amyotrophic lateral sclerosis 22 with or without frontotemporal dementia
Parent terms: is a amyotrophic lateral sclerosis; is a frontotemporal dementia
Evidence codes: IEA electronic annotation

Associated genes (10):
- tuba1a (tubulin, alpha 1a): implicated via orthology, IEA based on TUB1 (Sce), TUB3 (Sce)
- tuba1b (tubulin, alpha 1b): implicated via orthology, IEA based on TUB1 (Sce), TUB3 (Sce)
- tuba2 (tubulin, alpha 2): implicated via orthology, IEA based on TUB1 (Sce), TUB3 (Sce)
- tuba4l (tubulin, alpha 4 like): implicated via orthology, IEA based on TUB3 (Sce)
- tuba5 (tubulin alpha 5): implicated via orthology, IEA based on TUB1 (Sce), TUB3 (Sce)
- tuba7l (tubulin, alpha 7 like): implicated via orthology, IEA based on TUB1 (Sce), TUB3 (Sce)
- tuba8l2 (tubulin, alpha 8 like 2): implicated via orthology, IEA based on TUB1 (Sce), TUB3 (Sce), TUBA4A (Hsa)
- tuba8l3 (tubulin, alpha 8 like 3): implicated via orthology, IEA based on TUB1 (Sce), TUB3 (Sce)
- tuba8l4 (tubulin, alpha 8 like 4): implicated via orthology, IEA based on TUB1 (Sce), TUB3 (Sce)
- tuba8l5 (tubulin, alpha 8 like 5): implicated via orthology, IEA based on TUB1 (Sce), TUB3 (Sce)
